Organism: Homo sapiens
Source: miEAA, NPInter mature

microRNAs (12):
hsa-miR-1281 hsa-miR-1282 hsa-miR-146a-3p hsa-miR-490-3p hsa-miR-548n hsa-miR-548t-5p hsa-miR-561-3p hsa-miR-577 hsa-miR-649 hsa-miR-655-3p hsa-miR-656-3p hsa-miR-760

microRNA set: CYP3A5
